GO term: RNA ligase (ATP) activity
Species: Danio rerio
Database: Gene Ontology annotations
Description: Catalysis of the reaction: ATP + (ribonucleotide)n-3'-hydroxyl + 5'-phospho-(ribonucleotide)m = (ribonucleotide)n+m + AMP + diphosphate.
Identifier: GO:0003972
Parent terms: is a RNA ligase activity
Aspect: molecular function
Evidence codes: IEA electronic annotation; ISS sequence or structural similarity

Genes annotated directly (1):
- rlig1 (RNA 5'-phosphate and 3'-OH ligase 1): enables, IEA; ISS
